Organism: Escherichia coli K-12
Source: Gene Ontology annotations
Aspect: biological process
Evidence codes: IDA direct assay; TAS traceable author statement

Genes annotated directly (1):
- phr (deoxyribodipyrimidine photolyase): acts upstream of or within, IDA PMID:6325459; TAS PMID:8286340

GO term: phototransduction, visible light
The sequence of reactions within a cell required to convert absorbed photons from visible light into a molecular signal. A visible light stimulus is electromagnetic radiation that can be perceived visually by an organism; for organisms lacking a visual system, this can be defined as light with a wavelength within the range 380 to 780 nm.
Identifier: GO:0007603
Synonyms: visual cascade; visual transduction
Parent terms: is a phototransduction; is a detection of visible light
